Organism: Saccharomyces cerevisiae S288C
Source: Saccharomyces Genome Database phenotype annotations

Genes whose perturbation gives this phenotype (1):
- SEC53 (phosphomannomutase SEC53): reduction of function, classical genetics PMID:30530630

Phenotype: resistance to chemicals: increased (theasinensin A)
Parent terms: is a resistance to chemicals: increased
